CUTC (Homo sapiens): relations recorded in MSigDB transcription factor motif sets

CUTC has its expression controlled by ELK1; GABPA; GABPB1; GABPB2.